Disease: Osteochondromatosis
Species: Homo sapiens
Database: DisGeNET, all sources
UMLS: C0206641
Class: Neoplastic Process

Score 0.1 to 0.3 (2):
EXT1 EXT2

Score below 0.1, mostly text-mined (8):
MMP12, ACVR2A, GPC4, HSPG2, SDC2, UXS1, SLC35B2, SAMD12
